Organism: Homo sapiens
Source: ChEA3 tissue library, skin
Content: genes co-expressed with the factor in samples of this tissue

Co-expressed genes (300):
YJEFN3, CRYZP1, USP19, VWA8P1, RP11-552E4.3, GLI4, PHB2, ASXL1, TMEM62, TRRAP, DCAF8, SNRNP200, FAM186B, CHD4, RP11-262H14.5, TP53TG5, SMG5, CIMAP2, MAN2A2, WASH5P, SLC16A6P1, ACIN1, NPHP4, RP11-216N14.7, CHRNA10,
NSUN5P1, ATP13A1, MZF1, UBR4, INTS1, KIAA1614, TNPO2, DNAH1, WDR27, INTS3, CABIN1, NUTM2A, FAM27E3, BRD9, PES1P1, PIGG, SNAPC4, PDPR, SLC9A8, KIAA0319L, TMPRSS5, PLCG1, OR6L2P, ZNF324, HOXB4,
RP11-299H22.3, PCDHA8, ZFP41, SFSWAP, BLTP2, AKT2, NEURL4, EML3, URB1, FOXR2, AC019181.3, NTN3, RHPN1, PCDHA3, OR51B5, KLC1, DUXAP9, NBPF5P, S100A5, JMJD4, C20orf204, PIP4K2B, WDR6, DNM1, DNHD1,
USP20, MELTF, RP11-702C7.1, SUGP2, NR2C2, TAS2R3, MYH13, RP5-1158E12.2, LA16C-60H5.7, INO80E, GGT7, ZNF805, OGT, MLLT6, OR51B2, NUTM2D, SLC26A1, OR51B8P, TBX10, SYMPK, PRKDC, AL589743.1, CCNL2, MAN2C1, ALK,
AC073091.2, TOP3A, OR51I1, DIDO1, CTD-2269E23.3, MED15P1, CCAR2, THADA, OR51B3P, CMTR1, MAVS, ANAPC2, DDX11, RP11-335E8.1, MYH4, RPL9P3, RP11-601H16.1, LIME1, KDM5C, SLC25A24P2, SGSM2, EIF3FP1, OR52D1, TAOK2, ZNF646,
SOX5, RP11-848G14.5, MAU2, FBF1, AKAP8P1, STX16-NPEPL1, SLC35H1, SNX1, PMPCAP1, UPF1, SUCLA2P2, GS1-600G8.4, OR10D3, EZH1, PKD1P6, SRSF1P1, U2AF2, PCDHA2, OR8D1, PCDHA7, TRAPPC9, HMGXB3, PRPF19, CTD-2269E23.2, RP11-829H16.5,
OR51I2, ATXN3L, RP11-697E23.1, VENTXP3, MADD, SPATA25, LSM14B, RP11-467M13.3, ARFGAP1, PDCD11, DDB1, HERC2P2, UNC119, SNRNP70, OR8D2, RP11-536C10.10, MED15P7, SYTL5, SNX18P12, TMTC2, ENGASE, OR51M1, PRRC2B, IFT140, TAF6L,
NFYAP1, FAM229A, NUMA1, MTA1, OR51Q1, OR51B6, OBSL1, GANAB, OR8G2P, UBTF, MBTPS1, AVPR2, SMG1P5, SF3B3, GOLGA2P7, RP11-42L13.3, GCN1, FBXO41, TUBB8P1, TTLL13, MSS51, RHOT2, RGPD2, COL9A3, MAPK8IP3,
TBC1D8, TRIM11, MTA2, AC104389.31, AC136616.1, OR8G3, HOXB6, HSFX1, GTF3C1, MCM3AP, STX16, GOLGA8A, STAG3, PHF2P2, MYH1, NBPF4, TPTE, OR8C1P, WWP2, WDR59, BAGE2, OR8B8, TTI1, RYR2, EYA4,
ILF3, CTB-60B18.10, POTEG, NISCH, ADAM22, CYCSP6, SPATA31C2, DDX12P, PRKCSH, LENG8, SNX18P3, PPP6R2, PYGO2, SORCS1, AC009310.1, PHB1P13, OR51J1, LRRC14, ZXDC, CCDC144NL, RP11-29O6.2, WDR82, OR8B4, PIP5K1A, PCDHB17P,
BIRC6, OR8G1, ERBB3, OR8X1P, SLFNL1, USP21, RP11-419C19.3, APH1A, HACL2, SLC35E2B, HUWE1, SKIC2, FAM168A, MAZ, NOP9, MAP2K5, SLC6A10P, AC000374.1, RP11-598P20.3, STARD3, RP11-275A14.1, PICK1, GRK6, BMS1P22, DHX38,
RP11-488L18.4, EWSR1, RPL39P38, RP13-492C18.2, RBM12, OR8B2, WI2-88277B6.1, TUFMP1, HERC2, PCDHA6, SLC26A2, ACTBL2, RPTOR, DDX17, ZNF512B, SENP3, CTD-2134P3.2, ZFTRAF1, RP11-1415C14.3, SF3A1, TICRR, GMEB2, EHBP1L1, SCAP, RXRB

Transcription factor: ZNF740 (zinc finger protein 740)
